Episodic
Homo sapiens, Human Phenotype Ontology gene annotations

Applied to a sign, symptom, or other manifestation that occurs multiple times at usually irregular intervals. The occurrences are separated by an interval in which the sign, symptom, or manifestation is not present.

Identifier: HP:0025303
Synonyms: Now and then
Parent terms: is a Recurrent

Genes with this phenotype in their diseases (1):
- PTH (parathyroid hormone): hypoparathyroidism, familial isolated 1 (OMIM:146200, 1/2)
